# PMC9528698-NIHMS1835045-supplement-Supp Table 10.Xlsx-Control TTN-Gene TTN

Organism: Homo sapiens
Source: Enrichr library Rummagene kinases
Set type: gene sets mined from supplementary tables of open-access papers
Resource: https://rummagene.com/

Genes (332):
A2M, ABCA6, ABCA7, ABHD14B, ACER2, ACSS2, ADAM23, ADAMTS15, ADAMTS20, ADAMTS7, ADH1A, ADH1B, ADH1C, ADRB1, AJM1, AK9, ANGPT1, APOD, ARHGAP22, ASAP3, ASB10, ASB14, B3GALT2, BCAM, BCL11A,
BCORL1, BEST3, BHLHE40, BLVRB, BMP7, BMPER, C1R, C3, C7, CA14, CACNB2, CATSPERB, CCBE1, CCDC179, CCDC190, CCDC9B, CCL2, CDCA7L, CDH22, CDH23, CDH6, CDON, CEP85L, CFD, CFTR,
CHDH, CHL1, CHRDL2, CLEC2D, CNPY4, CNTN5, CNTNAP3, CNTNAP3B, CNTNAP3C, COL13A1, COL15A1, COL1A1, COL25A1, COL4A3, COL4A4, COL6A1, COL6A2, COMTD1, CORIN, CRACR2B, CREB3L1, CRIP2, CSF1, CXCL12, CYB561,
CYBA, DDX39A, DNAH11, DNAJB1, DNM1, EDA, EFEMP1, EFHC2, EFHD1, EGF, EHD4, ELF3, EML1, EMP3, ENOX1, ENPEP, EPOR, EPS8, ETNPPL, ETV6, EVA1A, EXD1, EXPH5, FAAH, FABP4,
FADS2, FAM124A, FAM171A1, FAM178B, FAM43A, FAM50A, FAM81A, FBLN2, FBXL13, FBXO6, FBXW8, FER1L6, FGF10, FHL3, FSD2, FUCA2, FYB1, FZD4, G0S2, GALNTL6, GAREM1, GAS2, GDPD1, GGT5, GPD1,
GPT, GPT2, GRB7, GRM8, GRXCR2, GSS, HAGHL, HCFC1R1, HEATR5B, HEY2, HIGD1B, HMGN3, HRH2, HTR4, HTRA3, IDH1, IDH2, IFIT1, IFIT1B, IFRD2, IGF1, IGFBP4, IGFBP5, IL17RB, IMPA2,
INPP5J, IQGAP2, ISOC1, ITGA3, ITGB6, ITPKB, ITPRID1, KANK3, KAZN, KBTBD11, KCNIP3, KCNJ5, KIF26B, KLHL32, KNG1, LAMC2, LDHA, LHFPL6, LONRF3, LPCAT4, LRATD1, LRP1, LRRC10, LRRC14B, LRRTM4,
LRTM1, LY86, MAGIX, MAN1C1, MAP2K6, MAP3K14, MAP3K8, MAPKAPK3, MARCHF11, MBOAT1, MEIS1, MGST1, MID1IP1, MLXIPL, MOG, MTA1, MYL6, MYO1E, NAALAD2, NDC80, NEIL1, NFE2L3, NHS, NIPSNAP3A, NIPSNAP3B,
NKX2-5, NR2F2, NRP1, NRXN1, NTM, NTRK3, NUDT4, OCEL1, P3H4, PCDHB15, PCOLCE, PDE1C, PDE2A, PDE4B, PDGFRB, PEX10, PFKFB3, PFKM, PGM2L1, PHACTR3, PIAS3, PITPNM2, PKNOX2, PKP4, PLA2G2A,
PLEKHJ1, PLXNC1, POLM, PPARGC1B, PPP1R12B, PPP1R16A, PPP1R17, PPP1R1A, PPP1R1C, PRELID2, PRTG, PSME2, PTGIS, PTMA, PYGM, QPRT, RAB26, RANBP2, RASSF3, RBFOX1, RELB, RGMA, RGS6, RIGI, RNF122,
RNF125, RNF220, RNF5, ROBO1, ROPN1, ROPN1B, RSU1, RXFP1, S100A10, S100A4, S1PR3, SBK1, SCN1A, SCN9A, SCUBE3, SEC14L5, SEL1L3, SELENBP1, SEMA3A, SEPTIN1, SERHL, SERHL2, SERTAD3, SGCB, SH3KBP1,
SH3RF2, SHARPIN, SHISA8, SIAH1, SLC12A7, SLC1A2, SLC29A1, SLC2A14, SLC2A3, SLC33A2, SLC35F1, SLC36A2, SLC38A4, SLC75A1, SLIT2, SLIT3, SMTNL2, SNAI3, SOCS3, SPHKAP, ST8SIA1, STAT3, STAT6, STEAP1, STEAP1B,
STEAP2, STEAP3, STEAP4, STRIP2, SYP, SYT1, SYT2, TAS1R1, TBX20, TDRD5, TEAD2, TECR, TENT5C, TESC, TLL2, TLN2, TMEM220, TMEM63B, TMEM65, TPGS2, TPM2, TRABD, TRIM14, TRPC4, TSHR,
TTYH2, URM1, VAT1L, VIPR2, YWHAZ, ZFAND2B, ZPBP

Study: PMC9528698
